Organism: Caenorhabditis elegans
Source: Alliance of Genome Resources disease annotations
Evidence codes: IEA electronic annotation

Associated genes (2):
- dpy-22 (Mediator of RNA polymerase II transcription subunit 12): implicated via orthology, IEA based on MED12 (Hsa)
- let-60 (Ras protein let-60): implicated via orthology, IEA based on HRAS (Hsa)

Further genes annotated to more specific terms (1):
- nlr-1 (Neurexin like receptor 1)

Disease: phobic disorder
An anxiety disorder where fear and anxiety are triggered by a specific stimulus or situation.
Identifier: DOID:591
Synonyms: Claustrophobia; claustrophobias; Phobia; phobias; phobic disorders; school phobia
Parent terms: is a anxiety disorder
Child terms with annotated genes: social phobia (1)
